Organism: Homo sapiens
Source: Enrichr library Rummagene signatures
Set type: gene sets mined from supplementary tables of open-access papers
Resource: https://rummagene.com/

Labelled down (521):
AAK1 ABAT ABCB1 ABCG1 ABHD17B ABLIM1 ABTB1 ACACB ACAP1 ACSF3 ACTN1 ACYP2 ADCY7 ADD3 ADHFE1 AGO4 AHNAK AK9 AKNA ALG12 ALOX5AP AMT AMZ2 ANGEL2 ANKRD11
ANKZF1 ANO9 AP1G2 APBB1IP APOLD1 APPL2 AQP3 ARAP1 ARFGEF1 ARHGAP12 ARHGAP30 ARHGAP4 ARHGAP45 ARHGEF1 ARHGEF18 ARID4A ARRB2 ARRDC2 ARRDC5 ATF6B ATG16L1 ATM ATOSA ATP10A ATP8A1
ATP8B2 ATXN7 ATXN7L1 BAZ2A BBS2 BCAS3 BCL11B BCL9L BICDL1 BICRAL BIN1 BIN2 BLTP1 BMPR2 BNIP3L BPTF BRD10 BROX BRWD1 BTBD2 BTBD8 C1QTNF6 CACNA1I CALCOCO1 CAMK4
CAPN3 CAPRIN2 CARF CASK CAT CATSPERB CBFA2T2 CBX7 CCDC146 CCDC186 CCDC69 CCDC7 CCDC88C CCL5 CCM2 CCNDBP1 CD27 CD28 CD37 CD5 CD52 CD6 CD84 CDC25B CDKN1B
CDNF CEBPD CENATAC CERK CHD2 CHD3 CHMP7 CITED2 CLHC1 CLIC3 CLSTN3 CMTM7 CNN2 CNOT6L CNPY4 COA5 COG4 COL5A3 CRTC1 CTC1 CTDSP2 CTSS CUL4B CUL9 CXCR3
CYFIP2 CYTH4 DAPK2 DBP DCAF6 DCAF8 DCP1B DDX17 DEDD2 DEF6 DENND1C DENND2D DENND4C DGKA DGKZ DGLUCY DIP2A DNAH1 DNAJC4 DNASE1 DNASE2 DOCK11 DOCK9 DPEP2 DTX2
DUSP16 DYRK1B DYRK2 ECH1 EDEM1 EEIG1 EEPD1 EMB ENTPD4 EPB41 EPG5 EPHA4 EPHX2 ERICH1 ERMP1 ERP27 ERP29 EVI2B EVL EZH1 FAM117A FAM117B FAM120B FAM78A FAM8A1
FBXL14 FCMR FGD3 FHIP1B FITM2 FLI1 FLNB FLOT2 FOXP1 FYB1 FZR1 GABARAP GABBR1 GALT GANC GAS6 GCC2 GCNT4 GIMAP4 GIMAP6 GLCCI1 GLG1 GPR137B GPR155 GPSM3
GRAP GRAPL H1-10 H2AJ H2BC5 HACD4 HDAC5 HELQ HERC1 HERC3 HERC4 HERPUD2 HEXA HIP1R HS3ST3B1 HSD17B11 HSPBAP1 HYKK IFFO1 IFNAR2 IFT80 IL10RA IL11RA IL16 IL17RA
IL23A IL6R IL6ST IL7R ING4 INPP5D INPP5K IPCEF1 IQGAP2 IRAK4 ITFG2 ITGA5 ITGAL ITM2B ITPKB JAML JMJD7-PLA2G4B KBTBD3 KCTD21 KCTD7 KDM4A KDM7A KIAA0513 KIAA0586 KIZ
KLF2 KLHL22 KLHL24 KLHL3 KLHL6 KMT5B L3HYPDH LAT LAX1 LBH LCK LDB1 LDLRAP1 LEF1 LENG8 LIMD2 LMBR1L LNPEP LNX2 LPAR5 LRCH3 LRCH4 LRIG2 LRRC37A LRRC37A2
LRRC37A3 LRRC37B LSP1 LTBP3 LY9 LYZ MAN1C1 MAN2A1 MANBA MAP2K6 MAP3K1 MAP4K1 MAP7D1 MARF1 MAST3 MAU2 MBD5 MBP MCUB MDM4 MED15 MED28 MGAT4A MGAT5 MIA3
MIGA1 MINK1 MLXIP MNDA MON2 MORC3 MORN3 MPHOSPH8 MPP7 MPPE1 MRFAP1 MRFAP1L1 MROH1 MRPL10 MTERF4 MTG1 MTMR10 MXD4 MXI1 MYO18A MYO1F MYSM1 N4BP2L2 NADSYN1 NAIP
NATD1 NBR1 NCKAP1L NDRG3 NELL2 NHLRC3 NICN1 NIN NIPAL3 NISCH NKD1 NKTR NLRC3 NLRP1 NMT2 NOP53 NOSIP NPC1 NPC2 NR3C2 NUAK2 NUMA1 NXPE3 OARD1 OCM
OCM2 ODF2L OFD1 OGFRL1 OGT OLFM2 ORAI3 ORMDL1 OS9 OSBPL7 PABIR3 PACS1 PAN2 PAN3 PARP8 PARVG PASK PATJ PATL2 PBX2 PBXIP1 PCED1A PCMTD2 PCNX1 PCNX2
PCSK7 PCYOX1L PDCD4 PDE4DIP PDE7A PELI2 PGPEP1 PHC3 PHF12 PHKB PHYKPL PIK3IP1 PIKFYVE PIP4K2A PITPNC1 PLA2G4B PLA2G6 PLCB2 PLCD1 PLCG1 PLCH2 PLCL1 PLEKHA1 PLEKHB1 PLEKHM1
PLEKHO1 PLXND1 PNISR PNPLA2 PNPLA7 PPP1R21 PPP2R5C PPP6R2 PRKCQ PRMT2 PRRC2B PSAP PTPRC PYHIN1 PYROXD2 R3HDM2 RAB33B RAB37 RAB5B RABGAP1L RALGAPA2 RALGDS RASA3 RASA4 RASA4B
RASAL3 RASGRP2 RASSF2 RBL2 RBM33 RBM5 RCOR3 RCSD1 RESF1 RETREG1 RETREG3 RGS10 RIC1 RIC3 RIPK3 RIPOR2 RNASET2 RNF149 RNF170 RORA RPS27 RSRP1 S1PR4 SASH3 SAT2
SCML4 SDK2 SEC31B SEL1L3 SELL SELPLG SENP7 SERINC5 SESN3 SETD1B SETDB2 SFI1 SGSH SGSM2 SGTB SH2B1 SHISA2 SHISA5 SHISAL2A SIDT1 SIDT2 SIK3 SIRPB1 SIRPG SKAP1
SLAMF6 SLC14A1 SLC16A10 SLC18B1 SLC35D2 SLC40A1 SLC44A2 SLC46A3 SLC49A4 SLC4A7 SLC6A16 SLC8B1 SLC9A9 SLFN5 SMAD3 SMCHD1 SMN1 SMN2 SNED1 SNRK SNRPN SNURF SNX29 SNX29P2 SORL1
SPATA13 SPG11 SPOCK2 SPON1 SPSB3 SPTAN1 SPTBN1 SRSF8 ST6GAL1 ST6GALNAC6 STK10 STK38 STRN3 STX7 SUN2 SUSD3 SWT1 TASOR TMEM94 WASHC2A WASHC2C

Set: PMC5464771-elife-23190-fig1.xlsx-Venn Analysis - Down-Regulated-802 Common Elements In 6 4 kPa And 100 kPa
Study: PMC5464771
